microRNA set: regulation of actin polymerization or depolymerization
Species: Homo sapiens
Database: miEAA, miRPathDB GO Biological process mature

microRNAs (7):
hsa-miR-3074-3p hsa-miR-320c hsa-miR-6881-5p hsa-miR-448 hsa-miR-331-3p hsa-miR-1-3p hsa-miR-27a-3p
